meiotic cell cycle checkpoint signaling
Mus musculus, Gene Ontology annotations

A signaling process that contributes to a meiotic cell cycle checkpoint that ensures accurate chromosome replication and segregation by preventing progression through a meiotic cell cycle until conditions are suitable for the cell to proceed to the next stage.

Identifier: GO:0033313
Synonyms: meiotic cell cycle checkpoint; signal transduction involved in meiotic cell cycle checkpoint
Parent terms: is a cell cycle checkpoint signaling; is a meiotic cell cycle process
Child terms with annotated genes: meiotic DNA integrity checkpoint signaling (2); meiotic spindle checkpoint signaling (2); meiotic recombination checkpoint signaling (5)
Aspect: biological process
Evidence codes: IMP mutant phenotype

Genes annotated directly (1):
- Nsun2 (NOL1/NOP2/Sun domain family member 2): involved in, IMP PMID:23401851

Further genes annotated to more specific terms (9):
Chfr, Hormad1, Hormad2, Hus1, Hus1b, Rad1, Trip13, Ttk, Zfy2
